GO term: endosome organization
Species: Candida tropicalis MYA-3404
Database: Gene Ontology annotations
Description: A process that is carried out at the cellular level which results in the assembly, arrangement of constituent parts, or disassembly of endosomes.
Identifier: GO:0007032
Synonyms: endosome organisation
Parent terms: is a vesicle organization; part of endomembrane system organization
Aspect: biological process
Evidence codes: IEA electronic annotation

Genes annotated directly (1):
- ERG11 (sterol 14-demethylase): acts upstream of or within, IEA
